spermatogenic failure 101
Homo sapiens, Alliance of Genome Resources disease annotations

A spermatogenic failure characterized by male infertility due to nonobstructive azoospermia that has material basis in homozygous or compound heterozygous mutation in the ATG4D gene on chromosome 19p13.

Identifier: DOID:0070730
Synonyms: SPGF101
Parent terms: is a autosomal recessive disease; is a spermatogenic failure
Evidence codes: IAGP association of genotype and phenotype

Associated genes (1):
- ATG4D (autophagy related 4D cysteine peptidase): implicated, IAGP
